Organism: Homo sapiens
Source: Harmonizome dataset Roadmap Epigenomics Histone Modification Site Profiles (part 2 of 3)
Set type: histone modification site profile
Association: gene-histone modification site profile associations by modification of histone near gene in cell or tissue
Measurement: histone DNA-binding by ChIP-seq

Genes, continued:
H2AC25, H2AC8, H2AZ1, H2BC10, H2BC11, H2BC12, H2BC13, H2BC14, H2BC17, H2BC18, H2BC21, H2BC26, H2BC5, H2BC6, H2BC8, H2BC9, H2BP1, H3C7, H4C13, H4C15, H4C3, H4C6, H4C8, H6PD, HAAO,
HABP4, HACD1, HACD2, HACD4, HACE1, HADHA, HADHB, HAGH, HAGHL, HAP1, HAPLN3, HAR1B, HARBI1, HARS1, HARS2, HAS2, HASPIN, HAT1, HAUS3, HAUS5, HAX1, HBP1, HBS1L, HCAR1, HCCAT5,
HCCS, HCFC2, HCG11, HCG25, HCK, HCN1, HCN3, HCRTR1, HDAC1, HDAC11, HDAC3, HDAC6, HDAC9, HDGFL3, HDHD2, HDHD5-AS1, HDX, HEATR1, HEATR5A, HEATR5B, HEATR6, HEBP2, HECA, HECTD1, HECTD2,
HELB, HELLS, HELQ, HELZ, HELZ2, HEMK2, HENMT1, HEPN1, HERC3, HERC5, HERC6, HES1, HES4, HES6, HEXA, HEXA-AS1, HEXD, HEXIM2, HFE, HFM1, HGS, HGSNAT, HHIPL1, HIBADH, HIF1AN,
HIGD1A, HIGD2A, HIGD2B, HIKESHI, HILPDA, HINFP, HINT2, HIP1, HIRA, HIVEP2, HJURP, HLA-DRB5, HLA-H, HLA-L, HLCS, HMBOX1, HMCES, HMCN1, HMG20B, HMGA1P7, HMGA2, HMGB2, HMGB3, HMGCL, HMGCLL1,
HMGCS1, HMGN2, HMGN4, HMGXB4, HMMR, HMOX2, HMSD, HMX1, HNRNPA1, HNRNPA1L2, HNRNPA1P10, HNRNPA2B1, HNRNPA3, HNRNPH3, HNRNPUL2, HNRNPUL2-BSCL2, HOGA1, HOMER3, HOMEZ, HOOK1, HORMAD2, HOTTIP, HOXA13, HOXB4, HOXC10,
HOXD9, HP1BP3, HPCAL4, HPDL, HPGD, HPS1, HPS5, HPSE, HRH1, HRH3, HROB, HS2ST1, HS3ST1, HS3ST2, HS3ST3A1, HS3ST3B1, HS6ST3, HSBP1L1, HSD11B1L, HSD11B2, HSD17B10, HSD17B14, HSD17B4, HSD17B7, HSD17B7P2,
HSD3B7, HSD52, HSDL1, HSDL2, HSF1, HSF2BP, HSPA12A, HSPA14, HSPA4, HSPB3, HSPB7, HSPBP1, HSPG2, HTATIP2, HTATSF1, HTR1B, HTR1E, HTR6, HTR7, HTT, HTT-AS, HYAL3, HYDIN, HYI, HYKK,
HYPK, IARS1, IBA57, IBTK, ICAM1, ICAM5, ICOSLG, IDH3A, IDH3B, IDH3G, IDI1, IDI2-AS1, IDNK, IDS, IDUA, IFI27L2, IFIH1, IFITM2, IFNLR1, IFRD1, IFT20, IFT22, IFT25, IFT27, IFT38,
IFT52, IFT54, IFT56, IFT70A, IFT70B, IFT74, IFT88, IFTAP, IGF2BP2, IGF2BP3, IGFBP1, IGFBP6, IGFBPL1, IGHMBP2, IGSF1, IGSF9, IK, IKBKB, IKZF1, IKZF3, IKZF4, IKZF5, IL10RB, IL12A, IL12RB1,
IL13RA1, IL13RA2, IL17D, IL1RAPL2, IL20RA, IL3RA, IL6, IL7, ILF2, ILF3, IMMP1L, IMMP2L, IMP4, IMPA1, IMPA2, IMPACT, INAVA, ING2, ING3, ING4, ING5, INGX, INIP, INKA2, INO80,
INPP4B, INPP5F, INPP5J, INPP5K, INSM2, INSR, INSYN1, INSYN2A, INTS1, INTS10, INTS11, INTS12, INTS14, INTS15, INTS4, INTS4P1, INTS5, INTS7, INTS8, INVS, IP6K1, IPMK, IPPK, IQCB1, IQCH,
IQCN, IQGAP2, IQGAP3, IQSEC3, IRAG1-AS1, IRAG2, IRAK1, IRAK1BP1, IRAK4, IREB2, IRF2BP1, IRF4, IRF6, IRGQ, IRS4, IRX1, IRX3, IRX6, ISG15, ISG20L2, ISLR2, ISM2, ISOC1, IST1, ISY1,
ISY1-RAB43, ITFG1, ITFG2, ITGA11, ITGB3, ITGB3BP, ITGB4, ITGB5, ITIH5, ITM2A, ITPKA, ITPR1, ITPR3, ITSN1, IWS1, JAGN1, JAK1, JAK3, JAZF1-AS1, JMJD1C, JMJD4, JPH1, JPH2, JRK, JRKL,
JUNB, KALRN, KANK1, KANK3, KAT6A, KAT7, KATNAL1, KATNAL2, KATNB1, KATNBL1, KATNIP, KBTBD11, KBTBD2, KBTBD3, KBTBD8, KCMF1, KCNA4, KCNB2, KCND1, KCND2, KCND3, KCNG3, KCNH3, KCNH8, KCNIP1,
KCNIP4, KCNJ11, KCNJ3, KCNJ5, KCNJ8, KCNK12, KCNK13, KCNK5, KCNK9, KCNN2, KCNQ1OT1, KCNQ4, KCNQ5, KCNS2, KCNT1, KCNT2, KCNV1, KCTD10, KCTD13, KCTD18, KCTD19, KCTD21, KCTD5, KCTD9, KDELR3,
KDF1, KDM1A, KDM4A, KDM5B, KDM7A, KDR, KDSR, KGD4, KHDRBS2, KHDRBS3, KHK, KIAA0232, KIAA0586, KIAA0825, KIAA0930, KIAA1143, KIAA1328, KIAA1549, KIAA1586, KIAA1614, KIAA1755, KICS2, KIF14, KIF15, KIF16B,
KIF17, KIF18B, KIF19, KIF20A, KIF20B, KIF21B, KIF23, KIF24, KIF26B, KIF2C, KIF3B, KIF4A, KIF6, KIF7, KIF9, KIFAP3, KIFBP, KIN, KIRREL2, KIRREL3, KIZ, KL, KLB, KLC1, KLC4,
KLF10, KLF11, KLF12, KLF3, KLF8, KLHDC1, KLHDC4, KLHDC9, KLHL12, KLHL18, KLHL20, KLHL22, KLHL25, KLHL26, KLHL27, KLHL3, KLHL33, KLHL34, KLHL36, KLRG2, KMO, KMT2A, KMT2C, KMT5A, KMT5C,
KNL1, KNOP1, KPNA2, KPNA4, KPNA5, KPNA6, KPNB1, KPTN, KRABD1, KRABD3, KRABD4, KRABD5, KRAS, KRCC1, KRIT1, KRR1, KRT10-AS1, KRT8, KSR2, KXD1, KY, L2HGDH, L3MBTL1, L3MBTL2, LACTB,
LACTB2, LAD1, LAMA2, LAMA3, LAMB2, LAMP1, LAMTOR2, LAMTOR3, LAMTOR4, LARGE1, LARP1B, LARP6, LARS1, LARS2, LAYN, LBX2, LCA5, LCLAT1, LCMT1, LCOR, LCORL, LDAH, LDB3, LDHC, LENG1,
LENG8, LENG9, LEO1, LEPR, LEPROT, LETM1, LETMD1, LGALS12, LGALS8-AS1, LGALSL, LGI1, LGI2, LGMN, LGR6, LHCGR, LHFPL1, LHFPL3, LHFPL4, LHFPL5, LHPP, LHX4, LIAT1, LIG1, LIG3, LILRA1,
LILRA2, LIMA1, LIMD2, LIMK1, LIMK2, LIMS2, LIN52, LIN7A, LIN7B, LIN9, LINC00115, LINC00235, LINC00240, LINC00265, LINC00310, LINC00323, LINC00324, LINC00336, LINC00339, LINC00467, LINC00471, LINC00473, LINC00482, LINC00485, LINC00486,
LINC00574, LINC00612, LINC00652, LINC00862, LINC01465, LINC01550, LINC01558, LINC01630, LINC02393, LINC02716, LINC02872, LINC02913, LINC03042, LINGO1, LINGO3, LINS1, LIPA, LIPG, LIPT1, LIPT2, LLGL2, LLPH, LMAN1, LMAN2L, LMBR1,
LMBRD2, LMCD1, LMF2, LMNTD1, LMNTD2, LMO3, LMTK1, LNPEP, LNPK, LNX2, LOC100128288, LOC100128531, LOC100129361, LOC100129518, LOC100129620, LOC100129917, LOC100130093, LOC100130700, LOC100130872, LOC100130950, LOC100131347, LOC100131655, LOC100131691, LOC100132146, LOC100132352,
LOC100133091, LOC100134368, LOC100134868, LOC100190940, LOC100240735, LOC100268168, LOC100270746, LOC100270804, LOC100271832, LOC100272217, LOC100287015, LOC100287036, LOC100287846, LOC100287944, LOC100288069, LOC100288181, LOC100288842, LOC100288846, LOC100288974, LOC100289230, LOC100289361, LOC100289561, LOC100289650, LOC100294362, LOC100379224,
LOC100499484, LOC100505658, LOC100506023, LOC100506083, LOC100506368, LOC100506469, LOC100506474, LOC100506990, LOC100507053, LOC100507194, LOC100507346, LOC100507373, LOC100507462, LOC100507501, LOC100507564, LOC100630923, LOC145474, LOC148413, LOC148709, LOC150776, LOC151484, LOC154761, LOC155060, LOC200726, LOC220729,
LOC256880, LOC257396, LOC283194, LOC283683, LOC283731, LOC284648, LOC284798, LOC285074, LOC285626, LOC286059, LOC339529, LOC339803, LOC344967, LOC375196, LOC389033, LOC389332, LOC389705, LOC389765, LOC391322, LOC392232, LOC399815, LOC400548, LOC400940, LOC401052, LOC439994,
LOC440434, LOC440461, LOC441242, LOC441666, LOC554206, LOC554223, LOC642846, LOC642852, LOC643387, LOC643733, LOC643770, LOC643923, LOC644145, LOC644554, LOC644656, LOC645166, LOC645434, LOC645513, LOC646626, LOC646762, LOC647323, LOC648987, LOC650226, LOC652276, LOC654342,
LOC728024, LOC728084, LOC728323, LOC728392, LOC728554, LOC728613, LOC728730, LOC728743, LOC728752, LOC728819, LOC729506, LOC730101, LOC730102, LOC81691, LONP1, LONRF1, LOXL4, LPAR2, LPAR3, LPAR4, LPAR5, LPCAT3, LPCAT4, LPIN3, LPP,
LPP-AS2, LPXN, LRCH1, LRCH3, LRFN3, LRFN5, LRGUK, LRIF1, LRIG1, LRIG2, LRMDA, LRP10, LRP2, LRP3, LRR1, LRRC14B, LRRC23, LRRC25, LRRC3, LRRC34, LRRC36, LRRC40, LRRC41, LRRC42, LRRC46,
LRRC49, LRRC58, LRRC61, LRRC71, LRRC75B, LRRFIP1, LRRFIP2, LRRIQ1, LRRK2, LRTOMT, LRWD1, LSG1, LSM1, LSM14A, LSM3, LSMEM2, LSR, LTA4H, LTAP1, LTBP1, LTBP3, LTBR, LTV1, LUM, LUZP2,
LVRN, LXN, LY6E, LY75, LY75-CD302, LY86, LYAR, LYPLA1, LYRM2, LYRM4, LYRM7, LYSET, LYSMD2, LYSMD3, M1AP, MACF1, MACIR, MACROD1, MACROD2, MAD2L1, MAF1, MAGEC3, MAGED1, MAGEE2, MAGEH1,
MAGEL2, MAGI2, MAGI3, MAGOH, MAGOHB, MAIP1, MAK, MAK16, MALSU1, MALT1, MAN2B2, MAN2C1, MANBA, MANBAL, MAOA, MAP1LC3B2, MAP2K1, MAP2K7, MAP3K12, MAP3K13, MAP3K21, MAP3K9, MAP4K2, MAP4K3, MAP7D2,
MAP9, MAPK11, MAPK1IP1L, MAPK4, MAPK7, MAPK8IP2, MAPK9, MAPKAP1, MAPKAPK2, MAPKAPK3, MAPKAPK5, MAPKAPK5-AS1, MARCHF1, MARCHF11, MARCHF2, MARCHF4, MARCHF5, MARCHF6, MARCKS, MARCKSL1, MARK1, MARK2P9, MARVELD2, MAST2, MASTL,
MATCAP2, MATK, MATN3, MAU2, MAVS, MAX, MAZ, MBD3, MBD5, MBLAC1, MBNL3, MBOAT1, MBOAT7, MBP, MBTD1, MBTPS1, MC4R, MCC, MCCC1, MCCC2, MCEE, MCF2L, MCFD2, MCIDAS, MCM10,
MCM2, MCM3, MCM3AP, MCM4, MCM5, MCM6, MCM8, MCMBP, MCMDC2, MCOLN3, MCPH1, MCRS1, MCTP1, MCTS1, MCTS2, MDFI, MDGA2, MDH1, MDH1B, MDH2, MDM2, MDN1, ME1, ME2, MEAF6,
MEAK7, MED11, MED12L, MED14, MED16, MED18, MED20, MED22, MED25, MED26, MED29, MED30, MED31, MED4, MED6, MED7, MED8, MEF2B, MEGF6, MEGF8, MEI1, MEIOC, MELK, MELTF, MELTF-AS1,
MEMO1, MEOX2, MEST, MET, METAP1, METAP1D, METAP2, METTL13, METTL14, METTL16, METTL17, METTL18, METTL21A, METTL23, METTL24, METTL25, METTL26, METTL27, METTL2A, METTL2B, METTL3, METTL6, METTL8, METTL9, MEX3B,
MFAP3, MFN1, MFN2, MFSD11, MFSD2A, MFSD2B, MGAT4A, MGAT5B, MGC2889, MGC72080, MGME1, MGMT, MGP, MIA3, MIB1, MIB2, MICAL3, MICALL2, MICOS10, MICOS10-NBL1, MICU2, MICU3, MID1, MIEF1, MIF4GD,
MIGA1, MIMS1, MINAR1, MIPEP, MIPOL1, MIR1181, MIR1258, MIR128-2, MIR1282, MIR1292, MIR132, MIR145, MIR1470, MIR1538, MIR155HG, MIR193A, MIR195, MIR199A2, MIR200C, MIR210HG, MIR2110, MIR2276, MIR23A, MIR2682, MIR27A,
MIR2861, MIR3131, MIR3147, MIR3178, MIR3180-4, MIR3184, MIR3185, MIR31HG, MIR320A, MIR330, MIR346, MIR34B, MIR34C, MIR3615, MIR3621, MIR3655, MIR3667HG, MIR3935, MIR3960, MIR423, MIR425, MIR4281, MIR4429, MIR4449, MIR4453HG,
MIR4469, MIR4479, MIR4523, MIR4634, MIR4645, MIR4651, MIR4665, MIR4683, MIR4687, MIR4707, MIR4710, MIR4738, MIR4741, MIR4754, MIR4767, MIR4787, MIR484, MIR486-1, MIR564, MIR575, MIR589, MIR611, MIR623, MIR636, MIR638,
MIR641, MIR7-3, MIR718, MIR92B, MIR933, MIRLET7I, MIS12, MIS18A, MISO1, MITD1, MIXL1, MKI67, MKKS, MKNK1, MKS1, MLF1, MLF2, MLLT11, MLNR, MLPH, MLX, MLYCD, MMAA, MMAB, MME,
MMGT1, MMP24, MMP28, MMS19, MMS22L, MMUT, MND1, MNS1, MOAP1, MOB3A, MOCOS, MOCS2, MOCS3, MOGAT1, MON1B, MON2, MORC2-AS1, MORN2, MOS, MOSMO, MOSPD1, MOV10, MOXD1, MPC1, MPHOSPH10,
MPHOSPH6, MPI, MPND, MPP1, MPP2, MPP3, MPPE1, MPST, MPV17L2, MPZL2, MPZL3, MRE11, MRM1, MRM2, MRM3, MRNIP, MROH8, MRPL1, MRPL11, MRPL12, MRPL13, MRPL15, MRPL16, MRPL18, MRPL19,
MRPL2, MRPL20, MRPL21, MRPL24, MRPL27, MRPL3, MRPL30, MRPL32, MRPL35, MRPL36, MRPL37, MRPL38, MRPL39, MRPL4, MRPL45, MRPL45P2, MRPL46, MRPL47, MRPL49, MRPL55, MRPL58, MRPL9, MRPS10, MRPS11, MRPS12,
MRPS14, MRPS15, MRPS16, MRPS17, MRPS18A, MRPS18C, MRPS2, MRPS21, MRPS24, MRPS25, MRPS26, MRPS27, MRPS31, MRPS33, MRPS35, MRPS7, MRPS9, MRRF, MRTFB, MSANTD2, MSH3, MSL3B, MSRB1, MSRB3, MST1R,
MSTN, MSTO1, MSX2, MSX2P1, MT1A, MT1DP, MT1G, MT2A, MTA3, MTAP, MTARC1, MTBP, MTCH2, MTCP1, MTERF1, MTF1, MTFR1, MTFR1L, MTFR2, MTG2, MTHFD1, MTHFD2L, MTHFSD, MTIF2, MTM1,
MTMR1, MTMR10, MTMR11, MTMR12, MTMR6, MTMR9, MTMR9LP, MTNAP1, MTNR1A, MTNR1B, MTO1, MTREX, MTRF1, MTRR, MTTP, MTX1, MTX2, MTX3, MUL1, MUSTN1, MUTYH, MVB12A, MVD, MVK, MX1,
MXD3, MXD4, MYBBP1A, MYBL1, MYCBP2, MYCBPAP, MYCL, MYD88, MYH11, MYH14, MYH7B, MYL12A, MYL6B, MYLK, MYLK-AS1, MYO1D, MYO5A, MYO5C, MYO7A, MYO9A, MYOCD, MYOF, MYOM1, MYOT, MYRIP,
MYT1L, MYZAP, MZT1, MZT2A, MZT2B, N4BP2, N4BP2L2, NAA15, NAA38, NAA50, NAA60, NAA80, NAAA, NAB1, NAB2, NABP1, NACC1, NADSYN1, NAE1, NAIF1, NALF2, NANP, NANS, NAP1L2, NAP1L6P,
NAPRT, NARS2, NAT10, NAT16, NAT9, NBAS, NBEAL1, NBPF1, NBPF3, NBR1, NBR2, NCAPD2, NCAPH, NCBP2, NCBP3, NCK1, NCLN, NCMAP, NCOA2, NCOA4, NCOA6, NCOA7, NCOR1, NCSTN, NDC1,
NDE1, NDOR1, NDRG3, NDST1, NDST4, NDUFA1, NDUFA10, NDUFA11, NDUFA12, NDUFA13, NDUFA2, NDUFA6, NDUFA7, NDUFA9, NDUFAB1, NDUFAF1, NDUFAF2, NDUFAF3, NDUFAF4, NDUFAF5, NDUFAF6, NDUFAF7, NDUFAF8, NDUFB11, NDUFB5,
NDUFB9, NDUFS1, NDUFS3, NDUFS4, NDUFS5, NDUFS7, NDUFS8, NDUFV1, NDUFV3, NEBL, NECAB1, NECAP1, NECTIN3, NEDD1, NEDD4, NEFL, NEFM, NEGR1, NEIL3, NEK10, NEK2, NEK4, NEK5, NEK9, NELFB,
NEMP2, NENF, NEO1, NETO1, NEU1, NEU3, NEURL1, NEURL2, NEURL4, NEUROD4, NEUROG2, NEUROG3, NEXMIF, NEXN, NF1, NFAT5, NFATC1, NFATC2, NFATC3, NFE2, NFIC, NFKBID, NFKBIZ, NFRKB, NFS1,
NFXL1, NFYA, NFYC, NGDN, NGF, NGLY1, NHEJ1, NHERF1, NHLRC1, NHLRC2, NHP2, NHSL2, NHSL3, NIBAN2, NICN1, NICOL1, NID1, NID2, NIF3L1, NIFK, NINL, NIPAL1, NIPAL2, NIPAL4, NIPBL,
NIPSNAP1, NIPSNAP2, NIPSNAP3A, NIPSNAP3B, NIT2, NKAIN1, NKAIN2, NKAIN3, NKAPD1, NKIRAS1, NKRF, NKX2-1, NKX2-6, NKX3-1, NKX3-2, NKX6-1, NLE1, NLN, NLRP14, NLRX1, NMB, NMBR, NME1, NME1-NME2, NME4,
NME5, NME6, NME7, NME9, NMI, NMNAT1, NMT1, NMU, NMUR1, NMUR2, NNAT, NOA1, NOAZFP, NOC2L, NOC3L, NOC4L, NOCT, NODAL, NOG, NOL10, NOL11, NOL3, NOL4L, NOL6, NOL8,
NOL9, NOLC1, NOP14, NOP16, NOP2, NOP9, NOVA1, NOVA2, NOXA1, NPAS2, NPAS4, NPC2, NPFFR1, NPFFR2, NPHP3, NPHP3-ACAD11, NPHP3-AS1, NPM2, NPM3, NPPC, NPR2, NPRL3, NPY2R, NPY5R, NQO1,
NQO2, NR1H3, NR2C2, NR2F6, NRBF2, NRBP2, NRDE2, NRF1, NRG1, NRIP2, NRIP3, NRK, NRM, NRN1L, NRXN2, NRXN3, NSD2, NSDHL, NSL1, NSMCE1, NSMCE3, NSMCE4A, NSRP1, NSUN2, NSUN3,
NSUN5, NSUN5P2, NT5C, NT5C1A, NT5C3A, NT5C3B, NTAQ1, NTF3, NTHL1, NTN4, NUB1, NUBP1, NUBPL, NUCB2, NUDC, NUDCD1, NUDCD2, NUDT1, NUDT10, NUDT11, NUDT12, NUDT13, NUDT14, NUDT15, NUDT16L1,
NUDT16L2P, NUDT17, NUDT18, NUDT2, NUDT21, NUDT22, NUDT3, NUDT5, NUDT6, NUDT7, NUDT8, NUF2, NUFIP1, NUP107, NUP133, NUP153, NUP160, NUP188, NUP210, NUP214, NUP35, NUP42, NUP50, NUP54, NUP62CL,
NUP85, NUP88, NUP93, NUPR1, NUSAP1, NVL, NXF1, NXN, NXNL2, NXPH2, NXPH3, NXPH4, NXT1, NYAP1, NYAP2, NYNRIN, OAF, OASL, OAZ3, OBI1, OBSL1, OCEL1, OCIAD1, OCIAD2, ODAD4,
ODC1, ODF2, ODF2L, ODR4, OFD1, OGDH, OGFOD1, OGFOD3, OIP5, OIP5-AS1, OLA1, OLFML2A, OLFML2B, OLIG2, OMA1, ONECUT1, OPA1, OPA3, OPHN1, OPLAH, OPRK1, OPRL1, OPRM1, OR2L13, ORAI1,
ORAI2, ORC1, ORC2, ORC4, ORC5, ORC6, ORMDL1, ORMDL2, ORMDL3, OSBPL1A, OSBPL2, OSBPL3, OSBPL6, OSBPL8, OSCP1, OSER1, OSGEP, OSGEPL1, OSGIN1, OSM, OSMR, OSR2, OSTC, OSTM1, OTOP2,
OTUB2, OTUD6B, OTX1, OVCA2, OVOL2, OXCT1, OXGR1, OXLD1, OXNAD1, OXSR1, P2RX4, P2RY2, P2RY8, P3H4, P4HA3, P4HB, PAAF1, PABPC1L, PABPC3, PABPC4L, PACC1, PACRG, PACRGL, PACS2, PACSIN1,
PACSIN2, PACSIN3, PAF1, PAFAH1B3, PAFAH2, PAH, PAICS, PAK1IP1, PAK6-AS1, PALB2, PALM2AKAP2, PALS1, PALS2, PAM16, PAN2, PAN3, PAN3-AS1, PANK3, PANK4, PANX2, PAPOLB, PAPSS1, PAQR5, PAQR9, PARD3B,
PARD6A, PARD6B, PARG, PARP14, PARP15, PARP16, PARP2, PARP9, PARPBP, PARS2, PARVA, PASK, PATJ, PATL1, PAX1, PAX3, PAXIP1, PAXX, PBK, PBLD, PBRM1, PBX3, PC, PCBD2, PCBP1-AS1,
PCCA, PCDH15, PCDH8, PCDHA8, PCDHAC1, PCDHB11, PCDHB12, PCDHB13, PCDHB14, PCDHB15, PCDHB17P, PCDHB4, PCDHB5, PCDHB9, PCDHGA1, PCDHGC4, PCED1A, PCGF3, PCGF6, PCID2, PCIF1, PCK2, PCLAF, PCLO, PCMTD1,
PCMTD2, PCNA-AS1, PCNP, PCNT, PCOLCE2, PCOTH, PCP4L1, PCSK1, PCSK7, PDAP1, PDCD11, PDCD1LG2, PDCD2, PDCD2L, PDCD5, PDCD6, PDCD6IP, PDE1C, PDE4A, PDE4B, PDE7A, PDE7B, PDE8B, PDGFD, PDHA1,
PDHB, PDHX, PDIA4, PDK1, PDK3, PDLIM3, PDSS1, PDSS2, PDXDC1, PDZD11, PDZD9, PEAK1, PEAK3, PEAR1, PEBP4, PEG10, PELI2, PEMT, PENK, PEPD, PER2, PER3, PERP, PES1, PET100,
PET117, PEX1, PEX11A, PEX11G, PEX13, PEX16, PEX26, PEX3, PEX39, PEX5L, PEX6, PEX7, PF4V1, PFDN1, PFDN5, PFKFB2, PFKFB4, PFKL, PFKM, PFN4, PGAM2, PGAM5, PGAP3, PGAP6, PGBD2,
PGBD3, PGBD4, PGCKA1, PGD, PGGHG, PGLS, PGM1, PGM2, PGM2L1, PGM3, PGM5, PGM5P2, PGS1, PHAX, PHB1, PHC1, PHETA1, PHF1, PHF10, PHF11, PHF13, PHF14, PHF19, PHF24, PHF6,
PHF7, PHKA1, PHKA2, PHKG1, PHKG2, PHLDA2, PHOSPHO1, PHOSPHO2, PHOSPHO2-KLHL23, PHTF2, PI16, PI4K2B, PIANP, PIAS2, PIAS3, PIBF1, PICK1, PIERCE1, PIGA, PIGB, PIGC, PIGF, PIGG, PIGH, PIGK,
PIGM, PIGP, PIGQ, PIGV, PIGW, PIGX, PIGY, PIGZ, PIK3R2, PIK3R4, PIK3R5, PIKFYVE, PILRA, PILRB, PIMREG, PIN1, PIN4, PINK1, PINX1, PIP5KL1, PIPOX, PITHD1, PITPNB, PITRM1, PITX3,
PKD1, PKDCC, PKHD1L1, PKMYT1, PKN2, PKP1, PLA2G12A, PLA2G4C, PLA2R1, PLAAT4, PLAAT5, PLAC9, PLAG1, PLAT, PLAU, PLBD1, PLCB4, PLCD1, PLCD4, PLCG2, PLCH1, PLCXD1, PLD1, PLD3, PLEK2,
PLEKHA3, PLEKHA7, PLEKHA8, PLEKHD1, PLEKHG1, PLEKHM1P1, PLEKHM2, PLEKHM3, PLGRKT, PLIN2, PLIN5, PLK1, PLK4, PLOD3, PLPPR1, PLPPR3, PLPPR5, PLS1, PLVAP, PLXDC2, PM20D1, PM20D2, PMAIP1, PMEL, PMF1,
PMF1-BGLAP, PMM1, PMM2, PMP2, PMPCB, PMS1, PMS2, PMS2P1, PMS2P4, PMS2P5, PMVK, PNISR, PNMA2, PNMA8A, PNO1, PNPLA3, PNPLA4, PNPLA5, PNPLA7, PNPO, PNRC2, POC1A, POC5, PODN, POGLUT2,
POGLUT3, POLA1, POLA2, POLB, POLD2, POLD3, POLD4, POLDIP2, POLE, POLE3, POLG2, POLH, POLI, POLK, POLL, POLM, POLQ, POLR1A, POLR1C, POLR1D, POLR1F, POLR1G, POLR1H, POLR2B, POLR2D,
POLR2F, POLR2I, POLR2J, POLR2J2, POLR2J3, POLR2J4, POLR2K, POLR3C, POLR3D, POLR3E, POLR3F, POLR3K, POLRMT, POM121, POM121C, POM121L2, POMC, POMT1, POMZP3, PON3, POP1, POP4, POP7, POPDC1, POPDC3,
PORCN, POU2AF3, POU3F1, POU4F2, POU6F1, PP12613, PPARA, PPARG, PPAT, PPCS, PPFIA2, PPFIA3, PPFIBP2, PPHLN1, PPIB, PPIC, PPIE, PPIEL, PPIF, PPIH, PPIL1, PPIL3, PPIL6, PPL, PPM1F,
PPM1G, PPM1J, PPM1M, PPME1, PPOX, PPP1CB, PPP1R12C, PPP1R13B, PPP1R14C, PPP1R1C, PPP1R26, PPP1R35, PPP1R36, PPP1R3G, PPP1R42, PPP1R7, PPP2R2B, PPP2R2C, PPP2R3C, PPP2R5C, PPP2R5E, PPP3CA, PPP4R1L, PPP4R3B, PPP5C,
PPP6R2, PPTC7, PPWD1, PQBP1, PRC1, PRCC, PRCP, PRDM10, PRDM10-DT, PRDM14, PRDM16, PRDM2, PRDM5, PRDM6, PRDM8, PRDX5, PRDX6, PRELID1, PRELID2, PRELID3A, PRELID3B, PREP, PREX2, PRIM2, PRIMA1,
PRKAA1, PRKAA2, PRKAB1, PRKAB2, PRKACA, PRKACB, PRKAG1, PRKAG2, PRKCD, PRKCI, PRKCQ, PRKCSH, PRKCZ, PRKDC, PRKN, PRKRIP1, PRKY, PRLHR, PRMT1, PRMT5, PRMT7, PRMT9, PROCR, PROK2, PRORP,
PRORSD1P, PROSER2, PROSER3, PRPF3, PRPF31, PRPF38A, PRPF39, PRPF4, PRPF40A, PRPF40B, PRPH, PRPS2, PRR12, PRR13, PRR14, PRR15L, PRR19, PRR29, PRR5-ARHGAP8, PRRG1, PRRG4, PRRT1, PRRT2, PRRT4, PRSS12,
PRSS27, PRSS3, PRSS30P, PRSS35, PRSS54, PRTG, PRUNE2, PRXL2B, PRXL2C, PSD3, PSEN2, PSENEN, PSMA2, PSMA3, PSMA3-AS1, PSMA5, PSMA7, PSMA8, PSMB7, PSMC3IP, PSMC5, PSMD10, PSMD11, PSMD13, PSMD2,
PSMD3, PSMD4, PSMD5, PSMD7, PSME1, PSME2, PSME3, PSME3IP1, PSME4, PSMG1, PSMG3, PSPH, PSTPIP2, PTCD1, PTCD2, PTCD3, PTCH1, PTCH2, PTCHD1, PTCHD4, PTDSS1, PTDSS2, PTER, PTGER2, PTGES,
PTGFRN, PTGIS, PTGR2, PTGR3, PTGS2, PTH2R, PTK2, PTMS, PTPA, PTPDC1, PTPMT1, PTPN12, PTPN21, PTPN23, PTPN3, PTPRF, PTPRG, PTPRN, PTRH1, PTRH2, PTRHD1, PUDP, PUM3, PURG, PUS1,
PUS3, PUS7L, PVALEF, PVR, PVT1, PWP1, PWWP2A, PXDN, PXMP2, PXMP4, PXYLP1, PYCR1, PYROXD2, QARS, QNG1, QPCT, QPCTL, QPRT, QRFPR, QRSL1, QSER1, QSOX2, QTGAL, QTMAN, QTRT2,
R3HDM1, R3HDM4, RAB11A, RAB11FIP2, RAB15, RAB1B, RAB20, RAB22A, RAB23, RAB24, RAB27A, RAB27B, RAB28, RAB29, RAB2B, RAB32, RAB35, RAB36, RAB38, RAB39A, RAB3A, RAB3B, RAB3C, RAB4B, RAB4B-EGLN2,
RAB5A, RAB5B, RAB5C, RAB5IF, RAB6C, RAB8A, RABEP2, RABEPK, RABGAP1L, RABGEF1, RABGGTA, RABL2A, RABL2B, RABL3, RAC2, RAC3, RACGAP1, RAD1, RAD17, RAD18, RAD21-AS1, RAD21L1, RAD51, RAD51AP1, RAD51AP2,
RAD51C, RAD52, RAD54B, RAD54L, RAD9A, RAD9B, RAE1, RAET1G, RAET1K, RAET1L, RAI14, RALA, RALB, RALBP1, RALGAPB, RALGPS1, RALY, RAMAC, RAMP2, RAN, RANBP1, RANBP10, RANBP17, RANBP2, RANGAP1

Gene set: H3K4me3_Brain Hippocampus Middle
